Organism: Mus musculus
Source: DIANA-TarBase v9

Targets supported by HITS-CLIP (9):
AI661453 Ajuba Brd4 C1qbp Gata3 H3c6 Mlec Socs1 Txnip

microRNA: mmu-miR-678
